Disease: autosomal dominant mutilating palmoplantar keratoderma with periorificial keratotic plaques
Species: Mus musculus
Database: Alliance of Genome Resources disease annotations
Description: A mutilating palmoplantar keratoderma with periorificial keratotic plaques that has material basis in heterozygous mutation in the TRPV3 gene on chromosome 17p13.2.
Identifier: DOID:0112013
Synonyms: autosomal dominant Olmsted syndrome; mutilating palmoplantar keratoderma with periorificial keratotic plaques 1; OLMS1; Olmsted syndrome 1; PPKM1
Parent terms: is a autosomal dominant disease; is a mutilating palmoplantar keratoderma with periorificial keratotic plaques
Evidence codes: IEA electronic annotation

Associated genes (1):
- Trpv3 (transient receptor potential cation channel, subfamily V, member 3): implicated via orthology, IEA based on TRPV3 (Hsa)
